cell junction
Caenorhabditis elegans, Gene Ontology annotations

A cellular component that forms a specialized region of connection between two or more cells, or between a cell and the extracellular matrix, or between two membrane-bound components of a cell, such as flagella.

Identifier: GO:0030054
Parent terms: is a cellular anatomical structure
Child terms with annotated genes: synapse (338); anchoring junction (134)
Aspect: cellular component
Further genes annotated only to more specific terms: 446
Evidence codes: HDA high-throughput direct assay; IBA biological aspect of ancestor; IDA direct assay; IEA electronic annotation; IMP mutant phenotype

Genes annotated directly (19):
- bar-1 (Beta-catenin/armadillo-related protein 1): located in, IDA PMID:9716532
- bbln-1 (Bublin coiled-coil protein): located in, IMP PMID:33857431
- cle-1 (Collagen alpha-1(XVIII) chain;Endostatin domain-containing protein;Fibronectin type-III domain-containing protein): located in, IDA PMID:11257122
- cutc-1 (Copper homeostasis protein cutC homolog): located in, HDA (part of body wall muscle cell) PMID:21611156
- eva-1 (Protein eva-1;SUEL-type lectin domain-containing protein): located in, HDA (part of body wall muscle cell) PMID:21611156
- F42H10.3 (LIM and SH3 domain protein F42H10.3): located in, HDA (part of body wall muscle cell) PMID:21611156
- gei-15 (GEX Interacting protein): located in, HDA (part of body wall muscle cell) PMID:21611156
- gex-2 (Cytoplasmic FMR1-interacting protein homolog): located in, IDA PMID:11877381
- gex-3 (Membrane-associated protein gex-3): located in, IDA PMID:11877381
- gldi-9 (Actin interacting protein 3-like C-terminal domain-containing protein): located in, HDA (part of body wall muscle cell) PMID:21611156
- ifb-2 (Intermediate filament protein ifb-2): located in, IDA PMID:18452552
- ifc-2 (IF rod domain-containing protein;Intermediate Filament, C;Intermediate filament protein ifc-2): located in, IDA PMID:18452552
- inso-1 (BTB domain-containing protein): located in, HDA (part of body wall muscle cell) PMID:21611156
- lin-2 (Protein lin-2): located in, IDA PMID:8612272; IEA
- pac-1 (GTPase-activating protein pac-1;PH domain-containing protein;Rho-GAP domain-containing protein): located in, IDA PMID:18583611
- rnf-5 (E3 ubiquitin ligase rnf-5;RING finger protein 5;RING-type E3 ubiquitin transferase): located in, IDA PMID:15210732
- tns-1 (Tensin homolog): located in, HDA (part of body wall muscle cell) PMID:21611156
- unc-70 (Spectrin beta chain): is active in, IBA | located in, IDA PMID:10811831; IEA
- vab-9 (Transmembrane protein 47): located in, IDA PMID:12819787

Genes annotated directly: is active in, IBA (5):
- atn-1 (Alpha-actinin, sarcomeric)
- spc-1 (Spectrin alpha chain)
- spc-2 (SPeCtrin)
- sma-1 (Spectrin beta chain)
- F35H12.1 (Schwannomin interacting protein 1 C-terminal domain-containing protein)

Genes annotated directly: located in, IEA (4):
kin-32, lin-7, pak-1, unc-95
